# PMC10205980-Table 1.XLSX-Unique Up DEGs-ID

Organism: Homo sapiens
Source: Enrichr library Rummagene signatures
Set type: gene sets mined from supplementary tables of open-access papers
Resource: https://rummagene.com/

Labelled up (47):
- DCN (decorin)
- TGFB3 (transforming growth factor beta 3)
- CAV1 (caveolin 1)
- CRIP1 (cysteine rich protein 1)
- CYP1A1 (cytochrome P450 family 1 subfamily A member 1)
- HAAO (3-hydroxyanthranilate 3,4-dioxygenase)
- LMNA (lamin A/C)
- NFATC4 (nuclear factor of activated T cells 4)
- B2M (beta-2-microglobulin)
- FGFR2 (fibroblast growth factor receptor 2)
- SLC4A4 (solute carrier family 4 member 4)
- SLCO2B1 (solute carrier organic anion transporter family member 2B1)
- MST1R (macrophage stimulating 1 receptor)
- PPFIBP1 (PPFIB scaffold protein 1)
- LY75-CD302 (LY75-CD302 readthrough)
- P2RY14 (purinergic receptor P2Y14)
- SVIL (supervillin)
- TAGLN (transgelin)
- DNALI1 (dynein axonemal light intermediate chain 1)
- SKI (SKI proto-oncogene)
- ADCY8 (adenylate cyclase 8)
- ITGB1 (integrin subunit beta 1)
- STK17B (serine/threonine kinase 17b)
- RGS1 (regulator of G protein signaling 1)
- GPNMB (glycoprotein nmb)
- SAG (S-antigen visual arrestin)
- SLC26A2 (solute carrier family 26 member 2)
- IGFBP5 (insulin like growth factor binding protein 5)
- CYP1B1 (cytochrome P450 family 1 subfamily B member 1)
- TRIM14 (tripartite motif containing 14)
- MDM4 (MDM4 regulator of p53)
- MELK (maternal embryonic leucine zipper kinase)
- ATF3 (activating transcription factor 3)
- FZD7 (frizzled class receptor 7)
- PMP2 (peripheral myelin protein 2)
- CAT (catalase)
- HSD17B2 (hydroxysteroid 17-beta dehydrogenase 2)
- LY75 (lymphocyte antigen 75)
- LHX2 (LIM homeobox 2)
- IGFBP7 (insulin like growth factor binding protein 7)
- RBM25 (RNA binding motif protein 25)
- EFEMP2 (EGF-like fibulin extracellular matrix protein 2)
- VIM (vimentin)
- MAP4K4 (mitogen-activated protein kinase kinase kinase kinase 4)
- DSP (desmoplakin)
- CPN1 (carboxypeptidase N subunit 1)
- SLC16A1 (solute carrier family 16 member 1)

Study: PMC10205980
